Organism: Rattus norvegicus
Source: Alliance of Genome Resources disease annotations
Evidence codes: IEA electronic annotation

Associated genes (4):
- Myh9 (myosin, heavy chain 9): implicated via orthology, IEA based on MYH9 (Hsa), Myh9 (Mmu), zip (Dme) | marker via orthology, IEA based on MYH9 (Hsa)
- Myh10 (myosin heavy chain 10): implicated via orthology, IEA based on zip (Dme)
- Myh11 (myosin heavy chain 11): implicated via orthology, IEA based on zip (Dme)
- Myh14 (myosin heavy chain 14): implicated via orthology, IEA based on zip (Dme)

Disease: MYH-9 related disease
A blood platelet disease that has material basis in mutations in the MYH9 gene. It is characterized by thrombocytopenia, enlarged platelets, sensorineural hearing loss and presenile cataract.
Identifier: DOID:0060651
Synonyms: Alport syndrome with leukocyte inclusions and macrothrombocytopenia; Alport syndrome with macrothrombocytopenia; APSM; autosomal dominant MYH9 spectrum disorders; BDPLT6; bleeding disorder, platelet-type, 6
Parent terms: is a sensorineural hearing loss; is a thrombocytopenia; is a blood platelet disease
Child terms with annotated genes: autosomal dominant nonsyndromic deafness 17 (1)
